Organism: Homo sapiens
Source: miEAA, NPInter precursor

microRNAs (1):
hsa-mir-6807

microRNA set: RP11-611D20.2
